Organism: Mus musculus
Source: Gene Ontology annotations
Aspect: biological process
Evidence codes: IEA electronic annotation; ISO sequence orthology

Genes annotated directly (3):
- Ghrhr (growth hormone releasing hormone receptor): involved in, ISO; IEA
- Ghrl (ghrelin): involved in, IEA; ISO
- Ptger2 (prostaglandin E receptor 2 (subtype EP2)): involved in, ISO; IEA

Genes annotated directly: involved in, ISO (6):
- Alb (albumin)
- Casp1 (caspase 1)
- Ghrh (growth hormone releasing hormone)
- Mtnr1b (melatonin receptor 1B)
- Ptger3 (prostaglandin E receptor 3 (subtype EP3))
- Ptger4 (prostaglandin E receptor 4 (subtype EP4))

GO term: positive regulation of circadian sleep/wake cycle, non-REM sleep
Any process that activates or increases the duration or quality of non-rapid eye movement (NREM) sleep.
Identifier: GO:0046010
Synonyms: positive regulation of non-REM sleep; up regulation of circadian sleep/wake cycle, non-REM sleep; up-regulation of circadian sleep/wake cycle, non-REM sleep; upregulation of circadian sleep/wake cycle, non-REM sleep
Parent terms: is a regulation of circadian sleep/wake cycle, non-REM sleep; is a positive regulation of circadian sleep/wake cycle, sleep
Regulates: positively regulates circadian sleep/wake cycle, non-REM sleep
